Organism: Homo sapiens
Source: Harmonizome dataset DisGeNET Gene-Phenotype Associations
Set type: phenotype
Association: gene-phenotype associations curated from genetic association studies
Measurement: genetic association by data aggregation from genome-wide association and other genetic association studies

Genes (22):
- CD300LF (CD300 molecule like family member f)
- CHD9 (chromodomain helicase DNA binding protein 9)
- CPS1 (carbamoyl-phosphate synthase 1)
- DCHS2 (dachsous cadherin-related 2)
- DIP2B (DIP2 acetate--CoA ligase B (putative))
- FARP2 (FERM, ARH/RhoGEF and pleckstrin domain protein 2)
- FGA (fibrinogen alpha chain)
- FGB (fibrinogen beta chain)
- FGG (fibrinogen gamma chain)
- HGFAC (HGF activator)
- IL1R1 (interleukin 1 receptor type 1)
- IL6R (interleukin 6 receptor)
- IRF1 (interferon regulatory factor 1)
- JMJD1C (jumonji domain containing 1C)
- MS4A6A (membrane spanning 4-domains A6A)
- NLRP3 (NLR family pyrin domain containing 3)
- PLEC (plectin)
- RAB37 (RAB37, member RAS oncogene family)
- SLC22A4 (solute carrier family 22 member 4)
- SLC22A5 (solute carrier family 22 member 5)
- SPPL2A (signal peptide peptidase like 2A)
- TOMM7 (translocase of outer mitochondrial membrane 7)

Gene set: Fibrinogen, Ctcae
Link: https://www.disgenet.org/browser/0/1/0/C1561955
